Set: BL8110 (RAD54L2)
Species: Homo sapiens
Database: Harmonizome dataset NURSA Protein Complexes
Set type: protein complex
Association: protein-protein complex associations by identification of protein in complex recovered using IP-MS
Measurement: protein complex by immuno-precipitation followed by mass spectrometry

Genes (571):
RCN1, HSPB1, SRP68, NUP133, RPL18, RFX3, TUBA3E, RUVBL2, POLR1G, MTA1, VIRMA, RRP1, YWHAE, RBM14, SMARCA4, KHDRBS1, RPL11, SNRPB2, QKI, RPL4, CBX3, HAUS6, GTF3C1, HLTF, CNOT10,
NUP98, EHD1, PHF8, PCBP1, HNRNPH2, ALYREF, MTA2, RPA1, DDX5, DDX50, U2SURP, CSE1L, RPL6, INTS1, MAD1L1, PDCD6, PRPF8, CDK9, SPTBN1, DDX56, ORC4, PABPC1, PRDX1, SETD2, RPS9,
PSMA5, FBLL1, HEATR5A, ANKHD1-EIF4EBP3, HSP90AB1, HNRNPA1, SMC2, CHD4, DLST, SAMD1, INF2, MAGED2, PTBP1, ZBTB4, HSPA5, HNRNPC, MAP2K2, PDCD6IP, RBMXL1, FANCI, RFX5, RPL13A, SMC3, DDX41, SMARCA5,
LMNA, EGLN3, EIF4A1, CCAR2, ARF4, PICALM, VPS37A, PWP2, FLNA, EXOSC10, ARCN1, NR2C2, FNBP4, MTOR, GTF2I, EIF3D, SEC16A, ARID2, TRIM28, AHNAK, U2AF2, POLR1C, UBE2Z, TARDBP, CNOT2,
IQGAP1, DIMT1, ARFGAP3, PTBP2, MAD2L1, NELFCD, CHERP, TOP2B, RFX1, ZC3H11A, CDC6, NELFB, TRIM33, KLF5, TCOF1, RAD21, CNN2, NDRG1, SNRNP200, WDR82, DDX46, HNRNPR, CALU, PSMA8, SMARCC2,
RBM10, MYH9, ARL1, HSPA9, TUBB6, RPL28, RPL10A, SUPV3L1, GATAD2A, YRDC, HSPD1, NCAPD3, CACYBP, INTS4, COPB1, GSTK1, POP1, CNOT12, DDX52, ACTC1, SF3B3, CNOT11, EIF3CL, DLD, CLTC,
TOP2A, EEF1G, CLASP1, SERPINB6, HSP90AA1, RPLP0, TBC1D15, U2AF1, RBM4, HELLS, SYNPO2L, MAP2K7, TBL1XR1, KIF11, EIF2S1, SNX3, VAT1, MED14, NELFA, UBE2S, ATR, RPL17P39, RPS8, JUNB, RPA2,
RPL7A, RCC1, ARHGEF5, WDR3, RANGAP1, CNOT3, EIF4G1, SNF8, LRRC1, EIF3K, RPS3A, USO1, PPP1CB, ACTL6A, DDB1, SFPQ, DDX3X, RPIA, CHMP2A, SPTAN1, TKT, BAG2, DDX42, PUM1, PLIN3,
DNM1L, PRRC2C, SNRPA1, YWHAG, PDXDC1, TBC1D9B, H1-3, BRD4, HDLBP, HNRNPF, ORC5, RRP12, CTNND1, AKNA, CNOT9, RFXAP, MORF4L1, FAF1, HNRNPU, NUDC, NUP160, NACA, NSD3, TPX2, ATP6V1D,
PDCD10, TPR, MBD3, EHBP1L1, LDHB, RANBP2, UBE2K, ARF1, NFRKB, PMVK, EEF2, SMC1A, ACACA, HCFC1, PIAS4, TSEN34, GRIN3B, PRPF40A, RPS4X, NHP2, PHF3, NUP153, YKT6, LSS, RPS27A,
RAB7A, EFTUD2, GLYR1, MKI67, GCN1, KPNB1, PRDX6, CDC42EP4, COPZ1, PPP1CC, CCT4, RPRD1B, EP400, RPSA, PSMB6, RXRB, RFC2, GGA2, PRPF19, POLDIP3, CEP170, NUCLEOLIN, VIM, ANLN, PBRM1,
GLRX3, H1-1, TAF10, RPS5, TPI1, VPS52, EIF3L, PRKDC, G3BP1, DDIT4, PARP1, INTS6, LDLRAP1, CBX8, GATAD2B, CCT5, GAPVD1, KPNA1, HSPA1L, POGZ, CNOT7, NUP58, EEF1B2P3, PAGR1, RRP1B,
SYMPK, GAPDH, SEPTIN7, BHLHE40, IPO5, PRKAA1, PIAS2, ARHGEF2, CLIC1, AFG2A, ANXA5, NUMA1, RPP38, CMAS, MOB1A, PPIB, RBM25, DNAJA1, AKAP8L, RPL7, DDX3Y, CKAP5, PYCR1, SKP1, MYBBP1A,
EIF4A2, DIAPH3, TANC1, DDX17, RFC1, RPRD2, DSP, PPFIBP1, TOP1, SMARCE1, STAT3, PDS5A, MED30, FEN1, RFC3, PUM2, RPL8, ZC3HC1, NPM1, COQ8A, CLASP2, HDAC2, NUDT21, CCT6A, PSME3,
HSP90B1, RRN3, HNRNPD, CCT8, ELAVL1, POLR1B, POLD1, RFC4, RPL13, RPS2, PPP1R10, RACGAP1, RGPD3, SCAF4, WRNIP1, NCOR1, RPL19, FLYWCH2, ORC1, IMP3, MAP2K1, MYL12A, BLTP3A, PARVB, RIF1,
RPS6, SP1, BLM, KPNA6, GTF3C4, EEF1A1, PKP3, UBAP2L, PHGDH, WAPL, MED23, HDAC1, EEF1D, RIC8A, NOLC1, GOLGA4, TUBA4A, NUP107, RUVBL1, PKM, ZSWIM8, SCRIB, OGDHL, DIDO1, KIF22,
CFAP20, SRP72, UBN2, DNMBP, FAM222A, ANXA2, MBD2, WDR5, NTHL1, NUP43, LYAR, RPS7, SHOC2, PCBP2, DYM, PGK1, CHTF18, RPL23A, ESPN, KIF14, UBA5, RAVER1, TUBB, NOP56, HSPA8,
TRIM29, DIAPH1, DCD, HNRNPAB, HNRNPK, URB2, XRCC6, SIN3A, PNO1, CHD8, MDC1, AHSA1, CNOT1, IPO7, RPL10, ALDOA, NOM1, FASTKD4, BUB3, SET, SMARCAD1, KDM1A, ANXA1, IDH3A, LMNB1,
SLTM, ENO1, FAT1, NUP93, TRIP13, TCP1, CAND1, RAB33B, ARHGAP1, UBE2M, LAS1L, PDIA6, TRRAP, CCT3, AP3S1, DDX21, TUBB4B, NUP155, PTP4A1, NOP9, ACTB, TRIP12, C19orf47, FIP1L1, PRDX2,
SEPTIN6, PDCD11, NOP58, DKC1, MATR3, TUBA1B, RPL3, CMSS1, RPS25, NUP214, HNRNPLL, OGDH, PTBP3, YWHAZ, RIN1, LDHA, HNRNPL, RPL18A, SCAF8, RPS3, NF1, CFL1, SRRM1, YWHAB, DDX39A,
SOD1, DHX9, CCNB1, SAR1A, ATXN10, ILF2, EXOSC6, RBBP4, NR2F6, HSPA6, KIF23, FYTTD1, NACC1, RFC5, DHX15, VARS1, SAR1B, EBNA1BP2, SNX29, TLN1, SEPTIN9, SEC22B, CAPNS1, MSH6, HNRNPA2B1,
ANXA7, EIF3F, H1-10, HNRNPM, TAGLN2, EIF3B, RNASEH2A, HEATR1, RBM17, CCT2, NIBAN2, ECT2, FASN, RPS4Y1, XPO1, RPL21, PEBP1, KHSRP, RBM39, SEPTIN2, PYCR2, API5, TUBAL3, ARHGAP44, LRRC40,
AHCY, WNK1, CSNK1A1, VPS50, HSPA1B, DNM2, PLOD3, RAD50, PATL1, NAT10, IPO9, RRM2, ARF5, AHCTF1, KIFC1, EIF4A3, EEF1A2, PLOD1, PUF60, EXOSC9, SCAF11
